Organism: Xenopus tropicalis
Source: Alliance of Genome Resources disease annotations
Evidence codes: IEA electronic annotation

Associated genes (2):
- rhoa.2 (ras homolog gene family, member A, gene 2): marker via orthology, IEA based on Rhoa (Rno)
- rhoc (ras homolog family member C): marker via orthology, IEA based on Rhoa (Rno)

Disease: fetal alcohol syndrome
A fetal alcohol spectrum disorder that results in severe mental and physical defects which can develop in a child when the mother drinks alcohol during pregnancy. The presenting features include craniofacial dysmorphology (microcephaly, smooth philtrum, thin upper lip, small eye openings), pre- and postnatal growth deficiency, and central nervous system dysfunction.
Identifier: DOID:0050665
Parent terms: is a fetal alcohol spectrum disorder; is a syndrome
